# mitochondrion autophagosome adaptor activity

Organism: Canis lupus familiaris
Source: Gene Ontology annotations
Aspect: molecular function
Evidence codes: IBA biological aspect of ancestor; IEA electronic annotation

The binding activity of a molecule that brings together a mitochondrial membrane and an autophagosome membrane during mitophagy.

Genes annotated directly (1):
- BNIP3 (BCL2 interacting protein 3): enables, IBA; IEA

Identifier: GO:0140580
Synonyms: mitophagy receptor
Parent terms: is a autophagosome-membrane adaptor activity
